Nimodipine
Homo sapiens, Harmonizome dataset CTD Gene-Chemical Interactions

A dihydropyridine that is 1,4-dihydropyridine which is substituted by methyl groups at positions 2 and 6, a (2-methoxyethoxy)carbonyl group at position 3, a m-nitrophenyl group at position 4, and an isopropoxycarbonyl group at position 5. An L-type calcium channel blocker, it acts particularly on cerebral circulation, and is used both orally and intravenously for the prevention and treatment of subarachnoid hemorrhage from ruptured intracranial aneurysm. (Chemical Entities of Biological Interest Ontology, CHEBI_7575)

Link: http://ctdbase.org/detail.go?type=chem&acc=D009553
Set type: chemical
Association: gene-chemical associations by manual literature curation
Measurement: association by literature curation

Genes (19):
- BAX (BCL2 associated X, apoptosis regulator)
- CYP3A4 (cytochrome P450 family 3 subfamily A member 4)
- NPPC (natriuretic peptide C)
- CLU (clusterin)
- MAP2 (microtubule associated protein 2)
- FOS (Fos proto-oncogene, AP-1 transcription factor subunit)
- DRD2 (dopamine receptor D2)
- KCNH2 (potassium voltage-gated channel subfamily H member 2)
- NR1I2 (nuclear receptor subfamily 1 group I member 2)
- CASP7 (caspase 7)
- APP (amyloid beta precursor protein)
- BCL2 (BCL2 apoptosis regulator)
- DBH (dopamine beta-hydroxylase)
- EGR1 (early growth response 1)
- CALCA (calcitonin related polypeptide alpha)
- TH (tyrosine hydroxylase)
- JUN (Jun proto-oncogene, AP-1 transcription factor subunit)
- CASP3 (caspase 3)
- CAT (catalase)
